# autosomal dominant distal hereditary motor neuronopathy 3

Organism: Xenopus tropicalis
Source: Alliance of Genome Resources disease annotations
Evidence codes: IEA electronic annotation

An autosomal dominant distal hereditary motor neuronopathy that has material basis in heterozygous mutation in the gene encoding heat-shock 27-kD protein-1 (HSPB1) on chromosome 7q11.23.

Associated genes (1):
- hspb1 (heat shock protein family B (small) member 1): implicated via orthology, IEA based on HSPB1 (Hsa)

Identifier: DOID:0111207
Synonyms: DHMN2B; distal hereditary motor neuronopathy, Harding type IIB; distal hereditary motor neuronopathy type 2B; distal hereditary motor neuropathy, Harding type IIB; distal hereditary motor neuropathy type 2B; distal hereditary motor neuropathy, type IIB
Parent terms: is a autosomal dominant distal hereditary motor neuronopathy
